Organism: Rattus norvegicus
Source: Alliance of Genome Resources disease annotations
Evidence codes: IEA electronic annotation

Associated genes (1):
- Casr (calcium-sensing receptor): implicated via orthology, IEA based on CASR (Hsa); IEA based on CASR (Hsa), Casr (Mmu)

Disease: familial hypocalciuric hypercalcemia 1
A familial hypocalciuric hypercalcemia that has material basis in heterozygous loss-of-function mutations in the CASR gene on chromosome 3q21.
Identifier: DOID:0060700
Synonyms: familial benign hypercalcemia 1; familial benign hypercalcemia type 1; familial hypocalciuric hypercalcemia, type 1; familial hypocalciuric hypercalcemia, type I; FBH1; FHH1
Parent terms: is a familial hypocalciuric hypercalcemia
